# regulation of branching involved in mammary gland duct morphogenesis

Organism: Mus musculus
Source: Gene Ontology annotations
Aspect: biological process
Evidence codes: IDA direct assay; IGI genetic interaction; IMP mutant phenotype

Any process that modulates the rate, frequency, or extent of branching involved in mammary gland duct morphogenesis.

Genes annotated directly (5):
- Tgfb1 (transforming growth factor, beta 1): acts upstream of or within, IGI with Wnt5a PMID:17898001
- Etv5 (ets variant 5): acts upstream of or within, IDA PMID:12871699
- Phb2 (prohibitin 2): acts upstream of or within, IMP PMID:17065319
- Cav3 (caveolin 3): acts upstream of or within, IMP PMID:19164602
- Wnt5a (WNT family member 5A): acts upstream of or within, IDA PMID:17898001; IGI with Hgf PMID:17898001; IGI with Tgfb1 PMID:17898001

Identifier: GO:0060762
Parent terms: is a regulation of morphogenesis of a branching structure; is a regulation of morphogenesis of an epithelium; is a regulation of animal organ morphogenesis
Regulates: regulates branching involved in mammary gland duct morphogenesis
